GO term: positive regulation of nuclear-transcribed mRNA catabolic process, deadenylation-dependent decay
Species: Xenopus tropicalis
Database: Gene Ontology annotations
Description: Any process that activates or increases the frequency, rate or extent of nuclear-transcribed mRNA catabolic process, deadenylation-dependent decay.
Identifier: GO:1900153
Synonyms: positive regulation of deadenylation-dependent mRNA decay; positive regulation of mRNA breakdown, deadenylation-dependent decay; positive regulation of mRNA catabolic process, deadenylation-dependent; positive regulation of mRNA catabolic process, deadenylylation-dependent; positive regulation of mRNA catabolism, deadenylation-dependent; positive regulation of mRNA catabolism, deadenylylation-dependent
Parent terms: is a positive regulation of mRNA catabolic process; is a regulation of nuclear-transcribed mRNA catabolic process, deadenylation-dependent decay
Regulates: positively regulates nuclear-transcribed mRNA catabolic process, deadenylation-dependent decay
Aspect: biological process
Evidence codes: IEA electronic annotation; ISS sequence or structural similarity

Genes annotated directly: acts upstream of or within, ISS (5):
- ago2 (argonaute 2, RISC catalytic component)
- cnot1 (CCR4-NOT transcription complex subunit 1)
- cnot7 (CCR4-NOT transcription complex subunit 7)
- cpeb3 (cytoplasmic polyadenylation element binding protein 3)
- zfp36l2 (ZFP36 ring finger protein-like 2)

Genes annotated directly: acts upstream of or within, IEA (5):
- XB5726464 (provisional ortholog of ZFP36 ring finger protein like 1)
- zfp36 (ZFP36 ring finger protein)
- zfp36l1 (ZFP36 ring finger protein-like 1)
- zfp36l2l (ZFP36 ring finger protein like 2 like gene 1)
- zfp36l2l.2 (ZFP36 ring finger protein like 2 like gene 2)
